# gastric carcinoma

Organism: Homo sapiens
Source: Harmonizome dataset GAD Gene-Disease Associations
Set type: disease
Association: gene-disease associations curated from genetic association studies
Measurement: genetic association by data aggregation from genome-wide association and other genetic association studies

A stomach cancer that is located_in the stomach. (Human Disease Ontology, DOID_5517)

Genes (8):
- AURKA (aurora kinase A)
- CCND1 (cyclin D1)
- ERCC1 (ERCC excision repair 1, endonuclease non-catalytic subunit)
- IL10 (interleukin 10)
- IL1B (interleukin 1 beta)
- IL1RN (interleukin 1 receptor antagonist)
- TNF (tumor necrosis factor)
- TP53 (tumor protein p53)
